microRNA set: NONHSAG040031
Species: Homo sapiens
Database: miEAA, NPInter precursor

microRNAs (1):
hsa-mir-6807
